Elevated expression in Alveolar cells type 2 (cell type)
Homo sapiens, Human Protein Atlas

Genes (295):
- AARD: (cell type enhanced, 15.8 nCPM)
- ABCA3 (ATP binding cassette subfamily A member 3): (group enriched, 1235.3 nCPM)
- ACADL: (cell type enhanced, 126.8 nCPM)
- ACAT2: (cell type enhanced, 213.9 nCPM)
- ACOXL: (cell type enhanced, 753.4 nCPM)
- ACSL4: (cell type enhanced, 427.0 nCPM)
- ADGRD1: (cell type enhanced, 133.4 nCPM)
- ADGRF5: (cell type enhanced, 537.3 nCPM)
- AFF3: (cell type enhanced, 1048.9 nCPM)
- AGBL1: (cell type enhanced, 446.1 nCPM)
- AGPAT2: (cell type enhanced, 270.8 nCPM)
- AGR3: (cell type enhanced, 486.8 nCPM)
- AGTR2: (cell type enriched, 11.7 nCPM)
- AKAP13: (cell type enhanced, 2273.0 nCPM)
- ALOX15B: (cell type enhanced, 250.9 nCPM)
- ALPL: (group enriched, 811.1 nCPM)
- ANK3: (cell type enhanced, 1895.9 nCPM)
- AQP1: (cell type enhanced, 430.8 nCPM)
- AQP4: (cell type enhanced, 318.0 nCPM)
- ARFGEF3: (cell type enhanced, 481.5 nCPM)
- ARHGEF38: (cell type enhanced, 245.4 nCPM)
- ASB11: (cell type enhanced, 12.0 nCPM)
- ATAD3C: (cell type enhanced, 27.8 nCPM)
- ATP11A (ATPase phospholipid transporting 11A): (cell type enhanced, 1064.8 nCPM)
- ATP13A4 (ATPase 13A4): (cell type enhanced, 205.3 nCPM)
- ATP8A1: (cell type enhanced, 487.7 nCPM)
- BAIAP2: (cell type enhanced, 274.0 nCPM)
- BFSP1: (cell type enhanced, 16.8 nCPM)
- BMP1: (cell type enriched, 331.9 nCPM)
- BMP2: (cell type enhanced, 170.1 nCPM)
- BMP3: (cell type enhanced, 26.9 nCPM)
- BRI3 (brain protein I3): (cell type enhanced, 685.8 nCPM)
- BTBD16: (cell type enhanced, 54.9 nCPM)
- C14orf132: (cell type enhanced, 60.8 nCPM)
- C16orf89: (cell type enhanced, 262.6 nCPM)
- C1orf167: (cell type enhanced, 36.1 nCPM)
- C1orf210 (chromosome 1 open reading frame 210): (cell type enhanced, 43.9 nCPM)
- C2: (cell type enhanced, 11.6 nCPM)
- C3 (complement C3): (cell type enhanced, 600.4 nCPM)
- C4BPA: (cell type enhanced, 396.9 nCPM)
- C8orf34: (cell type enhanced, 306.1 nCPM)
- CACNA2D2: (cell type enhanced, 298.6 nCPM)
- CACNB1: (cell type enhanced, 23.3 nCPM)
- CCDC141: (cell type enhanced, 439.3 nCPM)
- CCNJL: (cell type enhanced, 85.8 nCPM)
- CD38: (cell type enhanced, 162.3 nCPM)
- CDKL2: (cell type enhanced, 102.6 nCPM)
- CEBPA (CCAAT enhancer binding protein alpha): (cell type enhanced, 83.8 nCPM)
- CEP70 (centrosomal protein 70): (cell type enhanced, 260.8 nCPM)
- CGN: (cell type enhanced, 85.1 nCPM)
- CHI3L1: (cell type enhanced, 106.2 nCPM)
- CISH: (cell type enhanced, 81.9 nCPM)
- CLDN18 (claudin 18): (cell type enhanced, 488.9 nCPM)
- CLDN7: (cell type enhanced, 36.1 nCPM)
- CLIC2: (cell type enhanced, 143.2 nCPM)
- CNR1: (cell type enhanced, 41.3 nCPM)
- COL8A1: (cell type enhanced, 325.5 nCPM)
- COLEC12: (cell type enhanced, 194.0 nCPM)
- CPM: (cell type enhanced, 685.6 nCPM)
- CRTAC1: (cell type enhanced, 166.1 nCPM)
- CSF2: (cell type enhanced, 15.2 nCPM)
- CSF3: (cell type enhanced, 43.8 nCPM)
- CTSE: (cell type enhanced, 173.8 nCPM)
- CTSH: (cell type enhanced, 1745.4 nCPM)
- CXCL17: (cell type enhanced, 652.7 nCPM)
- CXCL2: (cell type enhanced, 1290.9 nCPM)
- CYB5A: (cell type enhanced, 2211.1 nCPM)
- CYP4B1: (cell type enhanced, 122.3 nCPM)
- DCPH1 (damage control phosphatase 1): (cell type enhanced, 74.9 nCPM)
- DEFB4B: (cell type enhanced, 1.5 nCPM)
- DESI2: (cell type enhanced, 226.6 nCPM)
- DHCR24: (cell type enhanced, 579.3 nCPM)
- DHCR7: (cell type enhanced, 96.1 nCPM)
- DMBT1 (deleted in malignant brain tumors 1): (cell type enhanced, 357.6 nCPM)
- DPP4: (cell type enhanced, 112.8 nCPM)
- DRAM1: (cell type enhanced, 464.9 nCPM)
- DUOX1: (cell type enhanced, 439.9 nCPM)
- DUOXA1: (cell type enhanced, 215.9 nCPM)
- DUSP6: (cell type enhanced, 383.7 nCPM)
- E2F1: (cell type enhanced, 18.3 nCPM)
- EDEM1 (ER degradation enhancing alpha-mannosidase like protein 1): (cell type enhanced, 134.7 nCPM)
- ELAPOR2: (cell type enhanced, 298.1 nCPM)
- ELOVL5: (cell type enhanced, 707.4 nCPM)
- ENSG00000254979: (cell type enhanced, 4.3 nCPM)
- ENSG00000273088: (cell type enhanced, 21.5 nCPM)
- ENSG00000282218: (cell type enhanced, 57.3 nCPM)
- EPDR1: (cell type enhanced, 80.0 nCPM)
- ERG28: (cell type enhanced, 203.2 nCPM)
- ERRFI1: (cell type enhanced, 800.4 nCPM)
- ESYT3: (cell type enhanced, 75.8 nCPM)
- ETV1: (cell type enhanced, 218.9 nCPM)
- ETV5: (cell type enhanced, 146.5 nCPM)
- EVA1A: (cell type enhanced, 70.8 nCPM)
- F3: (cell type enhanced, 428.7 nCPM)
- FADS1: (cell type enhanced, 199.0 nCPM)
- FAM184A: (cell type enhanced, 255.6 nCPM)
- FAM20A: (cell type enhanced, 212.3 nCPM)
- FCHO2: (cell type enhanced, 345.8 nCPM)
- FDPS: (cell type enhanced, 465.5 nCPM)
- FHDC1 (FH2 domain containing 1): (cell type enhanced, 110.6 nCPM)
- FILIP1: (cell type enhanced, 196.7 nCPM)
- FLRT3: (cell type enhanced, 214.0 nCPM)
- FMO5: (cell type enhanced, 234.4 nCPM)
- FOLR1: (cell type enhanced, 247.2 nCPM)
- FOXA2 (forkhead box A2): (cell type enhanced, 64.2 nCPM)
- FREM2: (cell type enhanced, 170.1 nCPM)
- FZD5: (cell type enhanced, 67.3 nCPM)
- GANC: (cell type enhanced, 156.9 nCPM)
- GATA6: (cell type enhanced, 202.0 nCPM)
- GOLT1A: (cell type enhanced, 36.8 nCPM)
- GPC4: (cell type enhanced, 90.3 nCPM)
- GPRC5A: (cell type enhanced, 899.5 nCPM)
- HACD1: (cell type enhanced, 83.7 nCPM)
- HHIP: (group enriched, 466.2 nCPM)
- HMGCS1: (cell type enhanced, 590.3 nCPM)
- HSD17B4: (cell type enhanced, 335.8 nCPM)
- HYAL1: (cell type enhanced, 31.4 nCPM)
- ICAM1: (cell type enhanced, 735.5 nCPM)
- ICAM4 (intercellular adhesion molecule 4 (Landsteiner-Wiener blood group)): (cell type enhanced, 75.5 nCPM)
- ICAM5 (intercellular adhesion molecule 5): (cell type enhanced, 32.7 nCPM)
- IL20RA: (cell type enhanced, 89.7 nCPM)
- IQCN: (cell type enhanced, 113.7 nCPM)
- IRX2: (cell type enhanced, 132.0 nCPM)
- IRX3: (cell type enhanced, 165.9 nCPM)
- IRX5: (cell type enhanced, 39.4 nCPM)
- IRX6: (cell type enhanced, 8.5 nCPM)
- ITGB6 (integrin subunit beta 6): (cell type enhanced, 153.2 nCPM)
- ITPR3: (cell type enhanced, 135.6 nCPM)
- JDP2: (cell type enhanced, 204.5 nCPM)
- KCNJ8: (cell type enhanced, 30.2 nCPM)
- KCNQ3 (potassium voltage-gated channel subfamily Q member 3): (cell type enhanced, 266.2 nCPM)
- KCNS1: (cell type enhanced, 2.7 nCPM)
- KCTD14: (cell type enhanced, 20.5 nCPM)
- KITLG: (cell type enhanced, 138.4 nCPM)
- KRT27: (cell type enhanced, 3.0 nCPM)
- KRT7: (cell type enhanced, 1622.9 nCPM)
- LAMP3: (cell type enriched, 925.9 nCPM)
- LDLR: (cell type enhanced, 985.4 nCPM)
- LGI3: (cell type enhanced, 61.6 nCPM)
- LIMCH1: (cell type enhanced, 983.4 nCPM)
- LMO3: (cell type enhanced, 545.6 nCPM)
- LNX2: (cell type enhanced, 208.2 nCPM)
- LONRF3: (cell type enhanced, 132.6 nCPM)
- LPCAT1 (lysophosphatidylcholine acyltransferase 1): (cell type enhanced, 67.7 nCPM)
- LRRC36: (cell type enhanced, 65.1 nCPM)
- LRRK2: (group enriched, 2140.9 nCPM)
- LTA4H: (cell type enhanced, 211.3 nCPM)
- LURAP1L: (cell type enhanced, 200.0 nCPM)
- MACROD2: (cell type enhanced, 6002.6 nCPM)
- MALL: (cell type enhanced, 21.0 nCPM)
- MAOA: (cell type enhanced, 420.3 nCPM)
- MBIP: (cell type enhanced, 422.3 nCPM)
- MCCC1: (cell type enhanced, 251.9 nCPM)
- MECOM: (cell type enhanced, 1650.7 nCPM)
- MEGF6: (cell type enhanced, 40.2 nCPM)
- MFSD2A: (cell type enhanced, 353.3 nCPM)
- MGST1: (cell type enhanced, 2177.9 nCPM)
- MICAL2: (cell type enhanced, 475.3 nCPM)
- MID1IP1: (cell type enhanced, 308.6 nCPM)
- MLPH: (cell type enhanced, 337.8 nCPM)
- MRC2: (cell type enhanced, 87.8 nCPM)
- MRPL14: (cell type enhanced, 537.9 nCPM)
- MSMO1: (cell type enhanced, 526.4 nCPM)
- MTHFD2L: (cell type enhanced, 299.6 nCPM)
- MTRR: (cell type enhanced, 105.7 nCPM)
- MTUS1: (cell type enhanced, 717.5 nCPM)
- MUC1: (cell type enhanced, 236.0 nCPM)
- MVP: (cell type enhanced, 247.3 nCPM)
- MYBPHL: (cell type enhanced, 4.4 nCPM)
- MYO1B (myosin IB): (cell type enhanced, 394.4 nCPM)
- NAPSA: (group enriched, 5089.1 nCPM)
- NCEH1: (cell type enhanced, 306.9 nCPM)
- NDNF: (cell type enhanced, 65.2 nCPM)
- NECAB1: (cell type enhanced, 145.5 nCPM)
- NEDD4L (NEDD4 like E3 ubiquitin protein ligase): (cell type enhanced, 2267.3 nCPM)
- NIM1K: (cell type enhanced, 50.3 nCPM)
- NKX2-1 (NK2 homeobox 1): (cell type enhanced, 2.5 nCPM)
- NOXO1: (cell type enhanced, 17.3 nCPM)
- NPC1: (cell type enhanced, 534.3 nCPM)
- NPNT: (cell type enhanced, 322.9 nCPM)
- NPR1: (cell type enhanced, 37.8 nCPM)
- NUDT16: (cell type enhanced, 159.7 nCPM)
- OSMR: (cell type enhanced, 333.0 nCPM)
- P3H2: (cell type enhanced, 439.1 nCPM)
- PACSIN2: (cell type enhanced, 577.8 nCPM)
- PARM1: (cell type enhanced, 323.4 nCPM)
- PCSK9: (cell type enhanced, 32.4 nCPM)
- PDE4C: (cell type enhanced, 6.4 nCPM)
- PDP2: (cell type enhanced, 33.5 nCPM)
- PEBP4: (cell type enhanced, 857.4 nCPM)
- PEG10 (paternally expressed 10): (cell type enhanced, 505.2 nCPM)
- PELI1: (cell type enhanced, 1029.4 nCPM)
- PID1: (cell type enhanced, 395.3 nCPM)
- PIGA: (cell type enhanced, 142.3 nCPM)
- PLA2G10: (cell type enhanced, 29.1 nCPM)
- PLA2G3: (cell type enhanced, 15.8 nCPM)
- PLA2G4F: (cell type enhanced, 75.7 nCPM)
- PLCH1 (phospholipase C eta 1): (cell type enhanced, 238.0 nCPM)
- PLEKHG2: (cell type enhanced, 157.5 nCPM)
- PNMA2: (cell type enhanced, 30.4 nCPM)
- PPP1R14C: (cell type enhanced, 109.5 nCPM)
- PRTG: (cell type enhanced, 126.1 nCPM)
- PTGFR: (cell type enhanced, 158.3 nCPM)
- PTPN1 (protein tyrosine phosphatase non-receptor type 1): (cell type enhanced, 690.1 nCPM)
- PXMP4: (cell type enhanced, 98.7 nCPM)
- RAB27A: (cell type enhanced, 417.3 nCPM)
- RAPGEF5: (cell type enhanced, 391.9 nCPM)
- RASEF: (cell type enhanced, 424.4 nCPM)
- RASGRF1: (cell type enhanced, 151.7 nCPM)
- RFTN1: (cell type enhanced, 189.1 nCPM)
- RGS16: (cell type enhanced, 206.8 nCPM)
- RHOBTB2: (cell type enhanced, 230.2 nCPM)
- RIPPLY3: (cell type enhanced, 3.0 nCPM)
- RNASE1 (ribonuclease A family member 1, pancreatic): (cell type enhanced, 1736.4 nCPM)
- RND1 (Rho family GTPase 1): (cell type enhanced, 72.2 nCPM)
- RNF145: (cell type enhanced, 664.5 nCPM)
- ROS1: (group enriched, 154.0 nCPM)
- RPS6KA2 (ribosomal protein S6 kinase A2): (cell type enhanced, 504.9 nCPM)
- RRAD (RRAD, Ras related glycolysis inhibitor and calcium channel regulator): (cell type enhanced, 225.4 nCPM)
- SCD: (cell type enhanced, 631.7 nCPM)
- SCN1A: (cell type enhanced, 178.2 nCPM)
- SCNN1A (sodium channel epithelial 1 subunit alpha): (cell type enhanced, 299.0 nCPM)
- SCTR: (cell type enhanced, 75.8 nCPM)
- SDC4: (cell type enhanced, 877.5 nCPM)
- SDR16C5: (cell type enhanced, 654.2 nCPM)
- SEC14L6: (cell type enhanced, 11.8 nCPM)
- SELENBP1: (cell type enhanced, 317.8 nCPM)
- SEMA4A: (cell type enhanced, 516.3 nCPM)
- SFTA2: (group enriched, 860.8 nCPM)
- SFTPA1: (cell type enriched, 15062.8 nCPM)
- SFTPA2: (cell type enriched, 19329.6 nCPM)
- SFTPB: (group enriched, 19160.6 nCPM)
- SFTPC: (cell type enriched, 101266.2 nCPM)
- SFTPD: (group enriched, 1441.8 nCPM)
- SGMS2: (cell type enhanced, 1224.2 nCPM)
- SGPP2: (cell type enhanced, 1019.4 nCPM)
- SHC3: (cell type enhanced, 92.5 nCPM)
- SHE: (cell type enhanced, 24.3 nCPM)
- SHISA2 (shisa family member 2): (cell type enhanced, 23.7 nCPM)
- SLC22A3: (cell type enhanced, 250.6 nCPM)
- SLC22A31: (cell type enhanced, 261.9 nCPM)
- SLC26A9: (cell type enhanced, 92.8 nCPM)
- SLC34A2: (cell type enhanced, 1909.3 nCPM)
- SLC39A8: (cell type enhanced, 900.0 nCPM)
- SLC46A2: (cell type enhanced, 34.6 nCPM)
- SLC68A1: (cell type enhanced, 33.6 nCPM)
- SLC6A14: (cell type enhanced, 470.2 nCPM)
- SLCO4C1: (cell type enhanced, 95.1 nCPM)
- SLPI: (cell type enhanced, 7287.2 nCPM)
- SMPDL3B: (cell type enhanced, 39.6 nCPM)
- SNX25: (cell type enhanced, 1114.8 nCPM)
- SNX30: (cell type enhanced, 320.6 nCPM)
- SOD3: (cell type enhanced, 197.9 nCPM)
- SPIRE1: (cell type enhanced, 395.1 nCPM)
- SPRY4: (cell type enhanced, 98.0 nCPM)
- ST3GAL5: (cell type enhanced, 234.0 nCPM)
- ST6GALNAC4: (cell type enhanced, 70.5 nCPM)
- STEAP4: (cell type enhanced, 288.2 nCPM)
- SUSD2: (cell type enhanced, 144.2 nCPM)
- SYNDIG1L: (cell type enhanced, 21.1 nCPM)
- SYT15: (cell type enhanced, 3.4 nCPM)
- TACC2: (cell type enhanced, 2199.3 nCPM)
- TANC2: (cell type enhanced, 1156.2 nCPM)
- TCF7L1: (cell type enhanced, 429.7 nCPM)
- TCIM: (cell type enhanced, 771.2 nCPM)
- TFPI: (cell type enhanced, 669.1 nCPM)
- TKT: (cell type enhanced, 608.2 nCPM)
- TMC5: (cell type enhanced, 316.0 nCPM)
- TMEM125: (cell type enhanced, 196.8 nCPM)
- TMEM163: (cell type enhanced, 950.2 nCPM)
- TMEM164: (cell type enhanced, 309.5 nCPM)
- TMEM238: (cell type enhanced, 177.8 nCPM)
- TMEM243: (cell type enhanced, 225.1 nCPM)
- TMEM97: (cell type enhanced, 128.2 nCPM)
- TMPRSS2: (cell type enhanced, 262.1 nCPM)
- TNFSF15: (cell type enhanced, 30.6 nCPM)
- TNFSF9: (cell type enhanced, 38.2 nCPM)
- TOP1: (cell type enhanced, 1249.6 nCPM)
- TOX: (cell type enhanced, 427.2 nCPM)
- TRGC2: (cell type enhanced, 11.7 nCPM)
- TRIB1: (cell type enhanced, 332.1 nCPM)
- TRIM71: (cell type enhanced, 14.4 nCPM)
- TSPAN3: (cell type enhanced, 421.3 nCPM)
- UNC13B: (cell type enhanced, 521.9 nCPM)
- USP13: (cell type enhanced, 65.3 nCPM)
- USP27X: (cell type enhanced, 18.4 nCPM)
- USP54: (cell type enhanced, 626.0 nCPM)
- VEPH1: (cell type enhanced, 383.9 nCPM)
- VSTM4: (cell type enhanced, 94.9 nCPM)
- WFDC12: (group enriched, 8.0 nCPM)
- WWC3 (WWC family member 3): (cell type enhanced, 215.7 nCPM)
- XKRX: (cell type enhanced, 8.8 nCPM)
- ZBTB42: (cell type enhanced, 15.2 nCPM)
- ZDHHC9: (cell type enhanced, 155.8 nCPM)
- ZNF385B: (cell type enhanced, 2771.6 nCPM)
